anoikis
Rattus norvegicus, Gene Ontology annotations

Apoptosis triggered by inadequate or inappropriate adherence to substrate e.g. after disruption of the interactions between normal epithelial cells and the extracellular matrix.

Identifier: GO:0043276
Synonyms: detachment induced cell death; suspension induced apoptosis
Parent terms: is a apoptotic process
Aspect: biological process
Evidence codes: IEA electronic annotation; ISO sequence orthology

Genes annotated directly (5):
- Bmf (Bcl2 modifying factor): acts upstream of or within, ISO
- E2f1 (E2F transcription factor 1): acts upstream of or within, ISO
- Map3k7 (mitogen activated protein kinase kinase kinase 7): involved in, IEA; ISO
- Sik1 (salt-inducible kinase 1): involved in, IEA; ISO
- Tfdp1 (transcription factor Dp-1): acts upstream of or within, ISO

Genes annotated directly: involved in, ISO (4):
Dapk2 Ikbkg Stk11 Tsc2
